Organism: Mus musculus
Source: Enrichr library MGI Mammalian Phenotype 2017
Set type: genes associated with a phenotype

Genes (10):
Tinf2, Fancc, Pot1a, Dkc1, Ctc1, Pif1, Trp53, Tert, Dot1l, Pinx1

Gene list: MP:0003155 abnormal telomere length
